Organism: Synechococcus elongatus PCC 7942
Source: iModulonDB, dataset elprecise300
Method: independent component analysis of an RNA expression compendium
Expression variance explained: 0.80%

Member genes:
- Synpcc7942_0096
- Synpcc7942_0173
- Synpcc7942_0199
- Synpcc7942_0210
- Synpcc7942_0240
- Synpcc7942_0310
- Synpcc7942_0323
- Synpcc7942_0368
- Synpcc7942_0551
- Synpcc7942_0653
- Synpcc7942_0654
- Synpcc7942_0742
- Synpcc7942_0814
- Synpcc7942_0891
- Synpcc7942_0901
- Synpcc7942_1054
- Synpcc7942_1180
- Synpcc7942_1211
- Synpcc7942_1253
- Synpcc7942_1278
- Synpcc7942_1376
- Synpcc7942_1444
- Synpcc7942_1538
- Synpcc7942_1611
- Synpcc7942_1661
- Synpcc7942_1705
- Synpcc7942_1796
- Synpcc7942_1948
- Synpcc7942_1955
- Synpcc7942_1963
- Synpcc7942_2058
- Synpcc7942_2091
- Synpcc7942_2181
- Synpcc7942_2277
- Synpcc7942_2285
- Synpcc7942_2289
- Synpcc7942_2299
- Synpcc7942_2300
- Synpcc7942_2315
- Synpcc7942_2385
- Synpcc7942_2405
- Synpcc7942_2419
- Synpcc7942_2565
- Synpcc7942_2601
- Synpcc7942_B2627

iModulon: OxPh NADPH ** iModulon
Category: uncharacterized
